spermatogenic failure 13
Saccharomyces cerevisiae S288C, Alliance of Genome Resources disease annotations

A spermatogenic failure that is characterized by autosomal recessive inheritance of azoospermia or oligozoospermia that has material basis in mutation in the TAF4B gene on chromosome 18q11.

Identifier: DOID:0070182
Synonyms: SPGF13; TAF4B-RELATED CONDITION
Parent terms: is a autosomal recessive disease; is a spermatogenic failure
Evidence codes: IEA electronic annotation

Associated genes (1):
- TAF4 (Taf4p): implicated via orthology, IEA based on TAF4B (Hsa)
